Organism: Mus musculus
Source: Alliance of Genome Resources curated wild-type expression
Aspect: anatomical structure

Genes expressed here (43):
- Foxc1 (forkhead box C1): (TS21, RNA in situ) PMID:10479458
- P3h1 (prolyl 3-hydroxylase 1): (TS20, RNA in situ) PMID:19652424
- S1pr1 (sphingosine-1-phosphate receptor 1): (TS22, RNA in situ) PMID:9931453
- Foxc2 (forkhead box C2): (TS21, RNA in situ) PMID:10479458; (TS20, RNA in situ) PMID:9409679
- Tango2 (transport and golgi organization 2): (TS21, RNA in situ) PMID:8268909
- Fgf14 (fibroblast growth factor 14): (TS22, RNA in situ) PMID:10640713
- Gpx3 (glutathione peroxidase 3): (TS22, RNA in situ) PMID:21948268
- Nefm (neurofilament, medium polypeptide): (TS28, immunohistochemistry) PMID:10615402
- Pkd2 (polycystin 2, transient receptor potential cation channel): (TS20, RNA in situ) PMID:10781953
- Isl1 (ISL1 transcription factor, LIM/homeodomain): (TS21, knock-in reporter) PMID:23906961
- Hspg2 (perlecan (heparan sulfate proteoglycan 2)): (TS26, immunohistochemistry) PMID:9337134
- Fgf8 (fibroblast growth factor 8): (TS20, RNA in situ) PMID:10381577
- Vwf (Von Willebrand factor): (TS20, RNA in situ) PMID:10926765
- Actg2 (actin, gamma 2, smooth muscle, enteric): (TS27, immunohistochemistry) PMID:10615402; (TS22, immunohistochemistry) PMID:10615402
- Pkd1 (polycystin 1, transient receptor potential channel interacting): (TS20, RNA in situ) PMID:10781953; (TS20, RNA in situ) PMID:10213389
- Lyve1 (lymphatic vessel endothelial hyaluronan receptor 1): (TS22, immunohistochemistry) PMID:31112709
- Col1a1 (collagen, type I, alpha 1): (TS22, RNA in situ) PMID:8785585
- Crabp2 (cellular retinoic acid binding protein II): (TS22, immunohistochemistry) PMID:21409183; (TS21, immunohistochemistry) PMID:21409183
- Crabp1 (cellular retinoic acid binding protein I): (TS21, immunohistochemistry) PMID:21409183; (TS22, immunohistochemistry) PMID:21409183
- Edn1 (endothelin 1): (TS20, RNA in situ) PMID:8575440; (TS21, RNA in situ) PMID:8575440
- Adgre1 (adhesion G protein-coupled receptor E1): (TS22, immunohistochemistry) PMID:31112709
- Fgf17 (fibroblast growth factor 17): (TS20, RNA in situ) PMID:10381577
- Adarb1 (adenosine deaminase, RNA-specific, B1): (TS22, RNA in situ) PMID:12466854
- Fbn2 (fibrillin 2): (TS21, RNA in situ) PMID:7744963
- Sfrp2 (secreted frizzled-related protein 2): (TS20, RNA in situ) PMID:9853965
- Nrp1 (neuropilin 1): (TS20, RNA in situ) PMID:11688557
- Vcl (vinculin): (TS27, immunohistochemistry) PMID:10615402; (TS28, immunohistochemistry) PMID:10615402; 1 more
- Myocd (myocardin): (TS21, RNA in situ) PMID:11439182
- Sost (sclerostin): (TS27, RNA in situ) PMID:17195180; (TS23, RNA in situ) PMID:17195180
- Glmn (glomulin, FKBP associated protein): (TS20, RNA in situ) PMID:15053987; (TS24, RNA in situ) PMID:15053987; 1 more
- Fbn1 (fibrillin 1): (TS24, RNA in situ) PMID:7744963; (TS21, RNA in situ) PMID:7744963
- Cald1 (caldesmon 1): (TS27, immunohistochemistry) PMID:10615402; (TS24, immunohistochemistry) PMID:10615402
- Kcnc3 (potassium voltage gated channel, Shaw-related subfamily, member 3): (TS23, RNA in situ) PMID:21267068
- Bmx (BMX non-receptor tyrosine kinase): (TS20, RNA in situ) PMID:9323053
- Acta2: (TS21, immunohistochemistry) PMID:10615402; (TS27, immunohistochemistry) PMID:10615402; 4 more
- Aff1 (AF4/FMR2 family, member 1): (TS22, RNA in situ) PMID:9365243
- Plxna2 (plexin A2): (TS20, RNA in situ) PMID:11688557
- Ccn2 (cellular communication network factor 2): (TS23, RNA in situ) PMID:21267068
- Or52e19b (olfactory receptor family 52 subfamily E member 19B): (TS20, immunohistochemistry) PMID:26116001
- Tfap2b (transcription factor AP-2 beta): (TS21, RNA in situ) PMID:21829553
- Ly76 (lymphocyte antigen 76): (TS20, immunohistochemistry) PMID:10490101
- Ptger4 (prostaglandin E receptor 4 (subtype EP4)): (TS28, RT-PCR) PMID:22342504
- Id3 (inhibitor of DNA binding 3): (TS20, RNA in situ) PMID:7547505

Structure: arch of aorta
Identifier: EMAPA:17613
Parent terms: part of arterial system; part of aorta
